Organism: Homo sapiens
Source: miEAA, GO Annotations mature

microRNAs (1):
- hsa-miR-153-3p

microRNA set: relaxation of vascular associated smooth muscle (GO:0060087)
